protein-N-terminal glutamine amidohydrolase activity
Saccharomyces cerevisiae S288C, Gene Ontology annotations

Catalysis of the reaction: N-terminal L-glutaminyl-[protein] + H2O = N-terminal L-glutamyl-[protein] + NH4+. This reaction is the deamidation of an N-terminal glutamine residue of a protein.

Identifier: GO:0070773
Synonyms: NtQ-amidase activity
Parent terms: is a hydrolase activity, acting on carbon-nitrogen (but not peptide) bonds, in linear amides; is a catalytic activity, acting on a protein
Aspect: molecular function
Evidence codes: IBA biological aspect of ancestor; IDA direct assay; IEA electronic annotation; IMP mutant phenotype

Genes annotated directly (1):
- NTA1 (amidase): enables, IDA PMID:23218487; IMP PMID:7744855; IEA; IBA
